Organism: Homo sapiens
Source: Probes & Drugs

Targets (5):
- MAPT (microtubule associated protein tau): biochemical pActivity 4.55
- LMNA (lamin A/C): biochemical pActivity 5.4
- TSHR (thyroid stimulating hormone receptor): biochemical pActivity 5.2
- FTL (ferritin light chain): biochemical pActivity 4.85
- AMPC: biochemical pActivity 4.6

Compound: WAY-646413
